Organism: Gallus gallus
Source: Gene Ontology annotations
Aspect: molecular function
Evidence codes: IEA electronic annotation

Genes annotated directly (1):
- PTEN (phosphatase and tensin homolog): enables, IEA

GO term: inositol-1,3,4,5-tetrakisphosphate 3-phosphatase activity
Catalysis of the reaction: 1D-myo-inositol 1,3,4,5-tetrakisphosphate + H2O = 1D-myo-inositol 1,4,5-trisphosphate + phosphate.
Identifier: GO:0051717
Parent terms: is a inositol tetrakisphosphate phosphatase activity
